Compound: PD231765
Species: Homo sapiens
Database: Probes & Drugs

Targets (6):
- RAD51 (RAD51 recombinase): biochemical pActivity 5.65
- NPC1 (NPC intracellular cholesterol transporter 1): biochemical pActivity 5.95
- DNAB: biochemical pActivity 5.6
- APAF1 (apoptotic peptidase activating factor 1): biochemical pActivity 4.96
- FBXO3 (F-box protein 3): biochemical pActivity 6.2
- TGR: biochemical pActivity 4.35
